animals
Homo sapiens, Harmonizome dataset GeneRIF Biological Term Annotations

Set type: biological term
Association: gene-biological term associations from literature-supported statements describing functions of genes
Measurement: association by literature curation

Genes (102):
PDCD1LG2 NPSR1 PLTP MECP2 ADCYAP1R1 CYP2C19 ATP1B1 HADHB ENG ADGB RAP1GDS1 CYP11B2 HMOX1 KRT14 PTTG1 GFAP SMG1 BST1 KCNN3 UCP2 NR2E1 SOD1 ENPP1 AVPR1A APP
IL1RN PLA2G7 FYTTD1 ATXN1L CNGB3 SNCA HMGB1 TGFBI AVP PTGS2 NOG CYP2C18 GJB1 ADM TGFB2 AHSG LIN28A LARP6 TNFRSF10B TSPEAR ATXN1 HTT MAPT PSEN1 PGR
TRPV1 RTN4R SCNN1A NR3C2 ADIPOR1 ADIPOR2 NLRP3 MFN2 SPARC DNM1 CD38 KRT5 CSRP3 FOS GZMB CTSB IL23A C3 PRF1 CHUK CDKN2A NTF3 BCL2 ADIPOQ GBP1
CYP2C9 CCN2 TYR NOS3 IL10 ATP1A1 CACNA1E ESR1 GHRL HIF1A P2RY2 APOE IGF1 CYP11B1 CFH IL15 RAC1 SLC5A7 RAB1A GNAQ SLC27A3 MYC IL24 NOS2 OXT
CBS HAND2
